double-strand break repair via classical nonhomologous end joining
Homo sapiens, Gene Ontology annotations

An instance of double-strand break repair via nonhomologous end joining that requires a number of factors important for V(D)J recombination, including the KU70/80 heterodimer (KU), XRCC4, ligase IV, and DNA-PKcs in mammals. It does not produce translocations (as opposed to the alternative nonhomologous end joining).

Identifier: GO:0097680
Synonyms: canonical nonhomologous end joining
Parent terms: is a double-strand break repair via nonhomologous end joining
Aspect: biological process
Evidence codes: IBA biological aspect of ancestor; IDA direct assay; IEA electronic annotation; IMP mutant phenotype; ISS sequence or structural similarity

Genes annotated directly (10):
- ERCC6 (ERCC excision repair 6, chromatin remodeling factor): involved in, IDA PMID:29545921
- ERCC6L2 (ERCC excision repair 6 like 2): involved in, IDA PMID:32355287; IEA
- ERCC8 (ERCC excision repair 8, CSA ubiquitin ligase complex subunit): involved in, IDA PMID:29545921
- LIG4 (DNA ligase 4): involved in, IMP PMID:24837021
- RNF168 (ring finger protein 168): involved in, IDA PMID:27153538
- TOPBP1 (DNA topoisomerase II binding protein 1): involved in, IDA PMID:31135337
- TP53BP1 (tumor protein p53 binding protein 1): involved in, IDA PMID:27153538; IBA
- UVRAG (UV radiation resistance associated): involved in, IDA PMID:22542840
- XRCC6 (X-ray repair cross complementing 6): involved in, IDA PMID:24095731; IDA PMID:9826654
- ZBTB7A (zinc finger and BTB domain containing 7A): involved in, ISS; IEA
